# odontogenesis

Organism: Mus musculus
Source: Gene Ontology annotations
Aspect: biological process
Evidence codes: IDA direct assay; IEA electronic annotation; IEP expression pattern; IGI genetic interaction; IMP mutant phenotype; ISO sequence orthology; ISS sequence or structural similarity; NAS non-traceable author statement

The process whose specific outcome is the progression of a tooth or teeth over time, from formation to the mature structure(s). A tooth is any hard bony, calcareous, or chitinous organ found in the mouth or pharynx of an animal and used in procuring or masticating food.

Genes annotated directly (28):
- Axin2 (axin 2): involved in, ISO
- Bcor (BCL6 interacting corepressor): involved in, IEA; ISO
- Dspp (dentin sialophosphoprotein): acts upstream of or within, IMP PMID:25027178
- Enpp1 (ectonucleotide pyrophosphatase/phosphodiesterase 1): involved in, IMP PMID:29533727
- Fgfr2 (fibroblast growth factor receptor 2): acts upstream of or within, IMP PMID:17951031
- Gas1 (growth arrest specific 1): involved in, IMP PMID:19211681
- Id3 (inhibitor of DNA binding 3): involved in, IEP PMID:7655079
- Ift80 (intraflagellar transport 80): acts upstream of or within, IMP PMID:30683845
- Mir875 (microRNA 875): involved in, IDA PMID:32188878
- Msx1 (msh homeobox 1): acts upstream of or within, IGI with Pax9 PMID:20123092 | involved in, IMP PMID:11023873
- Msx2 (msh homeobox 2): acts upstream of or within, IMP PMID:10742104
- Muc19 (mucin 19): acts upstream of or within, IMP PMID:25512380
- Myo5a (myosin VA): acts upstream of or within, IDA PMID:14730011
- Osr1 (odd-skipped related transcription factor 1): involved in, IGI with Osr2 PMID:19389375
- Osr2 (odd-skipped related 2): involved in, IMP PMID:19389375
- Pax9 (paired box 9): acts upstream of or within, IGI with Msx1 PMID:20123092
- Phex (phosphate regulating endopeptidase homolog, X-linked): acts upstream of or within, IMP PMID:23174213
- Pitx2 (paired-like homeodomain transcription factor 2): acts upstream of or within, IMP PMID:10498698; IMP PMID:10499586 | involved in, IEA; ISO
- Rhoa (ras homolog family member A): involved in, IEP (part of ameloblast) PMID:25911094
- Shh (sonic hedgehog signaling molecule): acts upstream of or within, IDA PMID:10781055
- Sp6 (trans-acting transcription factor 6): involved in, IMP PMID:30504223
- Src (src proto-oncogene, non-receptor tyrosine kinase): acts upstream of or within, IMP PMID:23174213
- Ssu2 (ssu-2 homolog): involved in, IMP PMID:27680507; ISO
- Tcirg1 (T cell, immune regulator 1, ATPase, H+ transporting, lysosomal V0 protein A3): acts upstream of or within, IMP PMID:22245629
- Tmt1a (thiol methyltransferase 1A1): involved in, ISO
- Tmt1a3 (thiol methyltransferase 1A3): involved in, ISO
- Wnt10a (WNT family member 10A): involved in, IEA; ISO
- Zfp422 (zinc finger protein 422): involved in, NAS PMID:12489153

Genes annotated directly: involved in, IEA (4):
Aqp5, Aqp3, Aqp1, Fgf8

Genes annotated directly: involved in, ISS; IEA; ISO (4):
Acp4 Inhba Lamb1 Bmp4

Further genes annotated to more specific terms (96):
- Acvr2a (activin receptor IIA)
- Bmp2 (bone morphogenetic protein 2)
- Stim1 (stromal interaction molecule 1)
- Acvr2b (activin receptor IIB)
- Wdr72 (WD repeat domain 72)
- Eda (ectodysplasin-A)
- Ctnna1 (catenin alpha 1)
- Ca2 (carbonic anhydrase 2)
- Gli2 (GLI-Kruppel family member GLI2)
- Nectin1 (nectin cell adhesion molecule 1)
- Chuk (conserved helix-loop-helix ubiquitous kinase)
- Bcl11b (B cell leukemia/lymphoma 11B)
- Bmpr1a (bone morphogenetic protein receptor, type 1A)
- Odam (odontogenic, ameloblast asssociated)
- Edar (ectodysplasin-A receptor)
- Wls (wntless WNT ligand secretion mediator)
- Ankrd11 (ankyrin repeat domain 11)
- Mmp20 (matrix metallopeptidase 20 (enamelysin))
- Fgf4 (fibroblast growth factor 4)
- Tgfb1 (transforming growth factor, beta 1)
- Bcl2l11 (BCL2 like 11)
- Trp63 (transformation related protein 63)
- Ambn (ameloblastin)
- Scn10a (sodium channel, voltage-gated, type X, alpha)
- Camp (cathelicidin antimicrobial peptide)
- Runx2 (runt related transcription factor 2)
- Wnt6 (WNT family member 6)
- Cnnm4 (cyclin M4)
- Tnfsf11 (tumor necrosis factor (ligand) superfamily, member 11)
- Hdac2 (histone deacetylase 2)
- Wnt7b (WNT family member 7B)
- Tcf7l2 (transcription factor 7 like 2, T cell specific, HMG box)
- Lef1 (lymphoid enhancer binding factor 1)
- Traf6 (TNF receptor-associated factor 6)
- Tspear (thrombospondin type laminin G domain and EAR repeats)
- Snx10 (sorting nexin 10)
- Dlx1 (distal-less homeobox 1)
- Csf3r (colony stimulating factor 3 receptor)
- Adgrf2 (adhesion G protein-coupled receptor F2)
- Ctnnb1 (catenin beta 1)
- Hacd1 (3-hydroxyacyl-CoA dehydratase 1)
- Sostdc1 (sclerostin domain containing 1)
- Amtn (amelotin)
- Klk4 (kallikrein related-peptidase 4 (prostase, enamel matrix, prostate))
- Nf2 (neurofibromin 2)
- Dll1 (delta like canonical Notch ligand 1)
- Relt (RELT tumor necrosis factor receptor)
- Serpine1 (serine (or cysteine) peptidase inhibitor, clade E, member 1)
- Fam20c (FAM20C, golgi associated secretory pathway kinase)
- Ank (progressive ankylosis)
- Itgb6 (integrin beta 6)
- Bmp7 (bone morphogenetic protein 7)
- Bax (BCL2-associated X protein)
- Slc24a4 (solute carrier family 24 (sodium/potassium/calcium exchanger), member 4)
- Nfic (nuclear factor I/C)
- Ccdc154 (coiled-coil domain containing 154)
- Foxi3 (forkhead box I3)
- Ascl5 (achaete-scute family bHLH transcription factor 5)
- Foxc1 (forkhead box C1)
- Cftr (CF transmembrane conductance regulator)
- Fam20a (FAM20A, golgi associated secretory pathway pseudokinase)
- Lhx8 (LIM homeobox protein 8)
- Atf2 (activating transcription factor 2)
- Itga6 (integrin alpha 6)
- Lama5 (laminin, alpha 5)
- Gli3 (GLI-Kruppel family member GLI3)
- Lrp6 (low density lipoprotein receptor-related protein 6)
- Foxo1 (forkhead box O1)
- Gh (growth hormone)
- Hand1 (heart and neural crest derivatives expressed 1)
- Hand2 (heart and neural crest derivatives expressed 2)
- Nkx2-3 (NK2 homeobox 3)
- Lrp4 (low density lipoprotein receptor-related protein 4)
- Amelx (amelogenin, X-linked)
- Tbx1 (T-box 1)
- Jag2 (jagged 2)
- Fst (follistatin)
- Bsg (basigin)
- Enam (enamelin)
- Hdac1 (histone deacetylase 1)
- Dlx3 (distal-less homeobox 3)
- Fgfr1 (fibroblast growth factor receptor 1)
- Rogdi (rogdi homolog)
- Dlx2 (distal-less homeobox 2)
- Sp7 (Sp7 transcription factor 7)
- Fgf10 (fibroblast growth factor 10)
- Smpd3 (sphingomyelin phosphodiesterase 3, neutral)
- Alpl (alkaline phosphatase, liver/bone/kidney)
- Pdgfra (platelet derived growth factor receptor, alpha polypeptide)
- Ppara (peroxisome proliferator activated receptor alpha)
- Perp (PERP, TP53 apoptosis effector)
- Col1a1 (collagen, type I, alpha 1)
- Edaradd (EDAR associated via death domain)
- Slc4a2 (solute carrier family 4 (anion exchanger), member 2)
- Smo (smoothened, frizzled class receptor)
- Adgrf4 (adhesion G protein-coupled receptor F4)

Identifier: GO:0042476
Synonyms: odontogeny; odontosis; tooth morphogenesis
Parent terms: is a animal organ morphogenesis
Child terms with annotated genes: tooth mineralization (28); odontogenesis of dentin-containing tooth (91); tooth eruption (6)
